Gene list: 1,4-dioxane
Species: Homo sapiens
Database: Harmonizome dataset CTD Gene-Chemical Interactions
Description: A dioxane with oxygen atoms at positions 1 and 4. (Chemical Entities of Biological Interest Ontology, CHEBI_47032)
Link: http://ctdbase.org/detail.go?type=chem&acc=C025223
Set type: chemical
Association: gene-chemical associations by manual literature curation
Measurement: association by literature curation

Genes (7):
IL33R MCM3 CYP2E1 HELLS CCNB1 PHEX RAD51AP1
